# PECTOLINARIGENIN

Organism: Homo sapiens
Source: Probes & Drugs

Targets (15):
- FLT3 (fms related receptor tyrosine kinase 3): biochemical pActivity 6.22; cellular pActivity 6.06
- KIT (KIT proto-oncogene, receptor tyrosine kinase): cellular pActivity 6.02
- KMT2A (lysine methyltransferase 2A): biochemical pActivity 4.95
- MAPK14 (mitogen-activated protein kinase 14): biochemical pActivity 4.49
- MAPT (microtubule associated protein tau): biochemical pActivity 4.95
- MEN1 (menin 1): biochemical pActivity 4.95
- NFKB1 (nuclear factor kappa B subunit 1): biochemical pActivity 5.64
- NFKB2 (nuclear factor kappa B subunit 2): biochemical pActivity 5.64
- NPC1 (NPC intracellular cholesterol transporter 1): biochemical pActivity 5.5
- OPRD1 (opioid receptor delta 1): cellular pActivity 5.08
- PHKA2 (phosphorylase kinase regulatory subunit alpha 2): biochemical pActivity 5.1
- POLB (DNA polymerase beta): biochemical pActivity 4.65
- RAB9A (RAB9A, member RAS oncogene family): biochemical pActivity 5.45
- RELA (RELA proto-oncogene, NF-kB subunit): biochemical pActivity 5.64
- RORC (RAR related orphan receptor C): biochemical pActivity 4.95
